TG(24:0/24:1(15Z)/20:3n6)
Homo sapiens, Harmonizome dataset HMDB Metabolites of Enzymes

Link: http://www.hmdb.ca/metabolites/HMDB47353
Set type: metabolite
Association: protein-metabolite associations by manual literature curation
Measurement: association by literature curation

Genes (34):
- APOC3 (apolipoprotein C3)
- PNLIPRP2 (pancreatic lipase related protein 2 (gene/pseudogene))
- CEL (carboxyl ester lipase)
- CPT1A (carnitine palmitoyltransferase 1A)
- CD36 (CD36 molecule (CD36 blood group))
- APOA4 (apolipoprotein A4)
- PNLIP (pancreatic lipase)
- LIPC (lipase C, hepatic type)
- CETP (cholesteryl ester transfer protein)
- APOA1 (apolipoprotein A1)
- CPT2 (carnitine palmitoyltransferase 2)
- PNPLA4 (patatin like domain 4, phospholipase and triacylglycerol lipase)
- CPT1B (carnitine palmitoyltransferase 1B)
- DGAT2 (diacylglycerol O-acyltransferase 2)
- SLC27A1 (solute carrier family 27 member 1)
- APOB (apolipoprotein B)
- PLB1 (phospholipase B1)
- PNPLA3 (patatin like domain 3, 1-acylglycerol-3-phosphate O-acyltransferase)
- MOGAT3 (monoacylglycerol O-acyltransferase 3)
- PNLIPRP1 (pancreatic lipase related protein 1)
- DGAT1 (diacylglycerol O-acyltransferase 1)
- LPL (lipoprotein lipase)
- MGLL (monoglyceride lipase)
- CES1 (carboxylesterase 1)
- MOGAT1 (monoacylglycerol O-acyltransferase 1)
- LIPA (lipase A, lysosomal acid type)
- LIPE (lipase E, hormone sensitive type)
- MOGAT2 (monoacylglycerol O-acyltransferase 2)
- P4HB (prolyl 4-hydroxylase subunit beta)
- MTTP (microsomal triglyceride transfer protein)
- APOA5 (apolipoprotein A5)
- LIPG (lipase G, endothelial type)
- LIPF (lipase F, gastric type)
- APOE (apolipoprotein E)
